Organism: Caenorhabditis elegans
Source: WormBase anatomy annotations

Genes expressed here (17):
- ace-2 (Carboxylic ester hydrolase): WBPaper00049020
- acr-2 (Acetylcholine receptor subunit beta-type acr-2): WBPaper00060815
- acr-5 (Acetylcholine receptor subunit alpha-type acr-5): WBPaper00060815
- bnc-1 (Basonuclin zinc finger protein homolog): WBPaper00051453 | enriched, WBPaper00061651
- ceh-12 (Homeobox domain-containing protein;Homeobox protein ceh-12): WBPaper00029115; WBPaper00060123 | enriched, WBPaper00061651
- cfi-1 (AT-rich interactive domain-containing protein cfi-1): WBPaper00051453
- cho-1 (High-affinity choline transporter 1): WBPaper00049020
- dbl-1 (Protein dbl-1): WBPaper00003401
- del-1 (Amiloride-sensitive sodium channel subunit alpha;Degenerin del-1): WBPaper00051453 | enriched, WBPaper00066550
- exc-7 (RRM domain-containing protein): WBPaper00058767 | enriched, WBPaper00061651
- flp-3 (TPLGTMRF-amide): WBPaper00060815
- lin-39 (Homeobox protein lin-39): WBPaper00059042
- lin-41 (Protein lin-41): WBPaper00061922
- mab-5 (Homeobox protein mab-5): WBPaper00060123; WBPaper00062521 | enriched, WBPaper00066550
- pag-3 (Zinc finger protein GFI1 homolog pag-3): WBPaper00002800; WBPaper00005229
- unc-17 (Vesicular acetylcholine transporter unc-17): WBPaper00049020 | enriched, WBPaper00061651
- unc-6 (Netrin unc-6): WBPaper00002378 | enriched, WBPaper00066550

Genes expressed here: WBPaper00060123 (19):
- ceh-100 (Homeobox domain-containing protein)
- ceh-18 (Homeobox protein ceh-18;POU domain protein)
- ceh-20 (Homeobox protein ceh-20)
- ceh-21 (Homeobox protein ceh-21)
- ceh-30 (Homeobox protein ceh-30)
- ceh-38 (Homeobox protein ceh-38;One cut domain family member)
- ceh-39 (Homeobox protein ceh-39)
- ceh-41 (Homeobox domain-containing protein)
- ceh-44 (Homeobox protein cut-like ceh-44)
- ceh-48 (One cut domain family member)
- ceh-58 (Homeobox domain-containing protein)
- ceh-74 (Homeobox domain-containing protein)
- ceh-82 (Homeobox domain-containing protein)
- ceh-88 (Homeobox domain-containing protein)
- ceh-89 (Homeodomain-only protein)
- nsy-7 (Transcription factor nsy-7)
- unc-62 (Homeobox protein unc-62)
- vab-3 (Paired box protein 6 homolog)
- zfh-2 (Zinc Finger and Homeobox;Zinc finger homeobox protein 4;Zinc finger protein)

Genes expressed here: enriched, WBPaper00061651 (178):
cka-2, eef-1A.2, clip-1, lec-3, C30E1.9, glb-22, hsp-16.2, linc-7, lep-5, twk-29, flp-11, unc-44, F53C3.4, W02C12.2, C05C12.6, hex-1, pdi-6, unc-108, txt-13, F54E4.4, nlp-15, vnut-1, mdh-1, spc-1, rab-3,
chdp-1, pan-1, cebp-1, F26H9.5, ubql-1, F17C11.11, unc-1, nrx-1, ttll-12, R107.5, tsp-7, zyx-1, ipgm-1, ZK287.1, hsp-16.41, unc-69, gar-2, par-5, tpi-1, twk-48, dnj-13, cpx-1, twk-49, dars-1, dap-1,
drap-1, Y119C1B.3, mvk-1, nra-1, pck-1, ldh-1, mdt-26, mec-12, F58B3.6, gpd-2, ric-4, gpr-158, nep-21, K09F6.10, rplp-0, hil-2, hsp-1, cdka-1, nssp-78, frm-1, Y53F4B.51, unc-13, F08G5.3, zig-8, flp-9,
flp-18, Y55B1BR.6, M04F3.4, K09F6.13, Y53F4B.14, C24A3.2, F22B5.4, slfl-5, vps-60, ND6, cle-1, hsp-3, F08D12.12, sod-4, hsp-90, K07C11.7, hsp-110, ZC155.2, nssp-21, T28D6.5, crt-1, snb-1, mec-1, F45E1.1, aldo-1,
hmg-1.1, rop-1, hsp-4, twk-30, unc-116, K09F6.9, tos-1, eat-6, F35A5.8, oaz-1, fat-1, madd-4, dmsr-2, unc-41, oig-5, xbp-1, F14B4.1, pygl-1, hsp-16.11, snt-1, aip-1, hil-3, unc-80, pfk-1.1, pdi-3,
lgg-1, tbb-2, rilp-1, tent-5, unc-76, enol-1, snap-1, C01C4.3, soem-1, gpc-2, nanp-1, tba-2, let-70, nlp-71, kpc-1, F52A8.3, ccb-1, cgp-1, his-72, pgk-1, C35B1.2, hxk-1, dhs-17, C13A2.12, asic-1,
pab-2, blos-2, ftt-2, azin-1, nssp-12, ran-1, his-24, F47D12.3, mbf-1, mihp-1, zip-2, T01C1.4, T19C3.3, aqp-7, F55C12.4, C53C7.5, F40A3.4, W05H12.1, nlp-58, acly-1, ubq-1, F53C3.6, C37C3.2, ssb-1, lgc-31,
MTCE.7, scp-1, F41B4.3

Genes expressed here: enriched, WBPaper00061651; WBPaper00066550 (17):
DH11.5 F38B6.17 F38B6.2 F43C9.2 gem-4 hsp-70 jnk-1 lin-15A lin-15B mfsd-6 nlp-21 nlp-9 twk-43 twk-46 VM106R.1 Y43F8B.2 ZK622.5

Genes expressed here: enriched, WBPaper00066550 (81):
acr-20, B0432.8, bath-15, C04E6.7, C06E7.2, C08G9.1, C15H9.9, C29H12.6, C47E12.12, cal-8, ccb-2, ccep-135, cdh-1, ctnb-1, cwn-1, cyk-7, dmsr-5, dop-3, F09F9.5, F10E9.12, F10G8.8, F16B3.3, F19C6.3, F21D12.3, F26F12.8,
F30A10.3, F36G3.2, F38B6.19, F43G6.4, far-1, far-2, flp-14, flp-16, glb-23, gnrr-4, H43I07.4, hhat-1, inpp-1, K01F9.2, K02A2.5, K09E4.4, K12H6.6, kvs-2, lact-5, linc-22, lon-2, lron-10, M03F8.6, mgl-3, mig-39,
msa-1, ncs-3, nlp-59, nssp-91, odr-2, pck-2, pgal-1, pugs-1, R04E5.8, rfip-1, rmh-1, sbt-1, selt-1.2, srj-29, T10B10.4, T14B4.8, T20B3.14, tlp-1, tns-1, trhr-1, unc-54, vab-23, viln-1, Y43F8B.1, Y47A7.2,
Y54E2A.10, Y54G2A.41, Y73B3B.5, ZK1320.13, ZK265.7, zzz-1

Structure: VB11
Ventral cord motor neuron, innervates ventral body muscles
Identifier: WBbt:0004623
Parent terms: is a ventral cord neuron; is a VB neuron
